Prominin family (PROM)
Homo sapiens, HGNC gene groups

References: PMID:12514187.

Identifier: HGNC group 2244

Members (2):
- PROM1 (prominin 1)
- PROM2 (prominin 2)
